Organism: Homo sapiens
Source: miEAA, NPInter mature

microRNAs (48):
hsa-miR-106a-3p hsa-miR-106b-3p hsa-miR-10a-3p hsa-miR-1207-3p hsa-miR-1225-3p hsa-miR-129-1-3p hsa-miR-129-2-3p hsa-miR-1293 hsa-miR-1297 hsa-miR-130a-3p hsa-miR-130b-3p hsa-miR-142-3p hsa-miR-17-3p hsa-miR-185-3p hsa-miR-1912-3p hsa-miR-1915-3p hsa-miR-193a-3p hsa-miR-193b-3p hsa-miR-199a-3p hsa-miR-199b-3p hsa-miR-19a-3p hsa-miR-19b-1-5p hsa-miR-20a-3p hsa-miR-20b-3p hsa-miR-26a-2-3p
hsa-miR-26b-3p hsa-miR-301a-3p hsa-miR-301b-3p hsa-miR-3146 hsa-miR-3188 hsa-miR-3194-5p hsa-miR-3199 hsa-miR-3202 hsa-miR-3666 hsa-miR-4267 hsa-miR-4295 hsa-miR-4297 hsa-miR-4313 hsa-miR-4465 hsa-miR-454-3p hsa-miR-499a-3p hsa-miR-519d-3p hsa-miR-526b-3p hsa-miR-589-3p hsa-miR-616-3p hsa-miR-885-3p hsa-miR-93-3p hsa-miR-940

microRNA set: C16orf70
